Organism: Homo sapiens
Source: Enrichr
Each entry lists genes associated with a disease.

## Vulvar Neoplasms
Genes: CRP, SMARCB1, CASP3, LINC01191, CA9, PTGS2

## Vulvar Vestibulitis
Genes: AR, IL1RN, GCH1, IFNG, NLRP3, ESR1, MBL2, MBL3P

## WAARDENBURG SYNDROME, TYPE 4A
Genes: RET, EDNRB, EDN3, ZEB2, SRY, SOX9, SOX10, PAX3

## WARFARIN SENSITIVITY (disorder)
Genes: F7, NQO1, CYP2C9, VKORC1, CYP2B6

## WHIM syndrome
Genes: MYD88, CXCL12, GRK3, ATP6AP1, CXCR4, FLNA, RAC2, ITK

## Waardenburg Anophthalmia Syndrome
Genes: FLG, SPARC, SMOC1, CD207, CD68, PAX3

## Waardenburg Syndrome Type 1
Genes: DCTN6, RET, MITF, AEBP2, PAX3

## Waardenburg Syndrome Type 2
Genes: EDNRB, EDN3, KITLG, SNAI2, MITF, SNAI1, SOX10, PAX3

## Warburg Sjo Fledelius syndrome
Genes: RASA1, ZRANB3, TBC1D20, RAB18, RAB3GAP2, RAB3GAP1

## Warburton Anyane Yeboa syndrome
Genes: BUB1B, TRIP13, BUB3, BUB1, CEP57

## Wasting Syndrome
Genes: IL6, CYP21A2, TSC22D4, TNF, DMD, MSTN, BEST1, FGF23

## Wasting of tongue
Genes: FRG1, SH3TC2, SLC52A3, COL7A1, EXOSC3, NOP56

## Weakness
Genes: RYR1, MT-ATP6, STAC3, ATL1, ATP1A3, DMD, KRAS

## Weakness of vocal cord
Genes: SLC5A7, MFN2, TRPV4, GDAP1, LONP1

## Weaver syndrome
Genes: DCAF17, SUZ12, EED, NSD1, NRCAM, EZH2

## Weill-Marchesani-Like Syndrome
Genes: ADAMTS17, SPATA41, LTBP2, ADAMTS10, CERS3

## Welander Distal Myopathy
Genes: TIA1, DYSF, SLC3A2, PSMG3, TTN, MYH7

## Wernicke Encephalopathy
Genes: NTRK2, CSF2, MAPT, BDNF, LAMC2, KIAA0319, TKT, PTGS2

## Wernicke-Korsakoff Syndrome
Genes: ALDH2, ADH1B, DLST, AKR1A1, APOE, TKT, SLC19A2

## West Nile Fever
Genes: RNASEL, STAT1, CXCR4, TNF, ERVW-1, HAVCR2, IFIT2, CCR5

## White eyebrow
Genes: EDNRB, EDN3, KIT, SNAI2, MITF, SOX10, PAX3

## White eyelashes
Genes: EDNRB, MLPH, EDN3, KIT, SNAI2, MITF, SOX10, PAX3

## White hair
Genes: MYO5A, PADI3, PMPCA, TYR, LYST, PAX3, TGM3

## White matter dysmyelination/demyelination
Genes: PSAP, HSD17B4, PLP1, PHGDH, SOX10, ADGRG1, MCOLN1

## Wide cranial sutures
Genes: VAC14, COL1A1, CRTAP, ALDH18A1, BANF1, FAT4, DCHS1, FIG4

## Wide pubic symphysis
Genes: GRIP1, FRAS1, DYM, FREM2, RUNX2

## Widened metatarsal shaft
Genes: MMP2, NPR2, FGFR1, FBN1, ADAMTS10, FGFR2

## Widow's peak
Genes: LRP2, EFNB1, SPECC1L, ALX3, MID1, FGD1

## Woolly hair, congenital
Genes: KRT71, LPAR6, LIPH, KRT25, KRT74

## Writer's Cramp
Genes: ALDH5A1, GLRA1, GNAL, TOR1A, KMT2B, PRKRA, THAP1

## Writer's cramp neurosis
Genes: TOR1A, SGCE, CTSL, DYT7, ARSG, PRKRA, NLN, CLCN1

## X-Linked Dyskeratosis Congenita
Genes: SHQ1, DKC1, TERT, TERC, TINF2, GAR1, TP53, NHP2

## X-Linked Infantile Nystagmus
Genes: FRMD7, GPR143, NYS5, CASK, NYS2, FGF14

## Xanthelasma of periocular region
Genes: G6PC1, CYP27A1, TTPA, APOE, SLC37A4, LDLR, APOB

## Xanthoma of periocular region
Genes: G6PC1, CYP27A1, TTPA, APOE, SLC37A4, LDLR, APOB

## Xeroderma
Genes: GJB2, XPA, XPC, PNPLA1, MDM2, SUPV3L1

## Xeroderma pigmentosum, group F
Genes: ERCC1, ERCC4, XRCC1, RAD1, ATR

## Yellow-brown discoloration of the teeth
Genes: SLC13A5, ENAM, ITGB6, ROGDI, FAM20A

## Yellow/white lesions of the macula
Genes: ABCA4, ELOVL4, CNGB3, PRPH2, PROM1

## Young adult onset
Genes: HJV, ACTG1, TNNI3, ATP1A3, FBXO7, VSX1, COCH


Collection: DisGeNET
